# anatomical structure regression

Organism: Rattus norvegicus
Source: Gene Ontology annotations
Aspect: biological process
Evidence codes: IEP expression pattern; ISO sequence orthology

The developmental process in which an anatomical structure is destroyed as a part of its normal progression.

Genes annotated directly (1):
- Bmp4 (bone morphogenetic protein 4): involved in, IEP PMID:12808102

Genes annotated directly: acts upstream of or within, ISO (5):
- Cd248 (CD248 molecule)
- Lef1 (lymphoid enhancer binding factor 1)
- Lrp5 (LDL receptor related protein 5)
- Spi1 (Spi-1 proto-oncogene)
- Wnt7b (Wnt family member 7B)

Further genes annotated to more specific terms (14):
- Amh (anti-Mullerian hormone)
- Bmpr1a (bone morphogenetic protein receptor type 1A)
- Drd2 (dopamine receptor D2)
- Flt1 (Fms related receptor tyrosine kinase 1)
- Gli1 (GLI family zinc finger 1)
- Gli2 (GLI family zinc finger 2)
- Ninj1 (ninjurin 1)
- Opn4 (opsin 4)
- Opn5 (opsin 5)
- Slc17a6 (solute carrier family 17 member 6)
- Slc6a3 (solute carrier family 6 member 3)
- Smad5 (SMAD family member 5)
- Smad9 (SMAD family member 9)
- Th (tyrosine hydroxylase)

Identifier: GO:0060033
Parent terms: is a developmental process; part of anatomical structure morphogenesis
Child terms with annotated genes: Mullerian duct regression (4); notochord regression (2); hyaloid vascular plexus regression (8)
